Organism: Homo sapiens
Source: Probes & Drugs

Targets (44):
- ABL1 (ABL proto-oncogene 1, non-receptor tyrosine kinase): inhibitor; biochemical pActivity 8.08
- ABL2 (ABL proto-oncogene 2, non-receptor tyrosine kinase): inhibitor; biochemical pActivity 8.53
- ACVR1 (activin A receptor type 1): inhibitor; biochemical pActivity 7.59
- ACVR1B (activin A receptor type 1B): inhibitor; biochemical pActivity 7.22
- ACVR2B (activin A receptor type 2B): inhibitor; biochemical pActivity 7.34
- BCR (BCR activator of RhoGEF and GTPase): inhibitor; biochemical pActivity 8.93
- BMPR1A (bone morphogenetic protein receptor type 1A): inhibitor; biochemical pActivity 6.57
- BMPR1B (bone morphogenetic protein receptor type 1B): inhibitor; biochemical pActivity 7.14
- BTK (Bruton tyrosine kinase): inhibitor; biochemical pActivity 6.02
- CSK (C-terminal Src kinase): inhibitor; biochemical pActivity 6.45
- DDR1 (discoidin domain receptor tyrosine kinase 1): inhibitor; biochemical pActivity 5.96
- DDR2 (discoidin domain receptor tyrosine kinase 2): inhibitor; biochemical pActivity 6.1
- EPHA1 (EPH receptor A1): inhibitor
- EPHA2 (EPH receptor A2): inhibitor; biochemical pActivity 7.72
- EPHA4 (EPH receptor A4): inhibitor; biochemical pActivity 7.98
- EPHA5 (EPH receptor A5): inhibitor; biochemical pActivity 7.81
- EPHB1 (EPH receptor B1): inhibitor; biochemical pActivity 8.83
- EPHB2 (EPH receptor B2): inhibitor; biochemical pActivity 8.1
- EPHB3 (EPH receptor B3): inhibitor; biochemical pActivity 7.11
- EPHB4 (EPH receptor B4): inhibitor; biochemical pActivity 8.38
- FLT4 (fms related receptor tyrosine kinase 4): inhibitor; biochemical pActivity 5.99
- FRK (fyn related Src family tyrosine kinase): inhibitor; biochemical pActivity 8.03
- FYN (FYN proto-oncogene, Src family tyrosine kinase): inhibitor; biochemical pActivity 7.35
- GAK (cyclin G associated kinase): inhibitor; biochemical pActivity 8.41
- HCK (HCK proto-oncogene, Src family tyrosine kinase): inhibitor; biochemical pActivity 7.22
- LCK (LCK proto-oncogene, Src family tyrosine kinase): inhibitor; biochemical pActivity 6.45
- LYN (LYN proto-oncogene, Src family tyrosine kinase): inhibitor; biochemical pActivity 6.89
- MAP3K20 (mitogen-activated protein kinase kinase kinase 20): inhibitor; biochemical pActivity 6.17
- PDGFRB (platelet derived growth factor receptor beta): inhibitor; biochemical pActivity 6.13
- PIK3CD (phosphatidylinositol-4,5-bisphosphate 3-kinase catalytic subunit delta): inhibitor; biochemical pActivity 6.82
- PRKD2 (protein kinase D2): inhibitor; biochemical pActivity 7.08
- PRKD3 (protein kinase D3): inhibitor; biochemical pActivity 6.65
- PTK6 (protein tyrosine kinase 6): inhibitor; biochemical pActivity 7.32
- RET (ret proto-oncogene): inhibitor; biochemical pActivity 8.1
- RIPK2 (receptor interacting serine/threonine kinase 2): inhibitor; biochemical pActivity 8.34
- RIPK3 (receptor interacting serine/threonine kinase 3): inhibitor; biochemical pActivity 6.29
- SIK2 (salt inducible kinase 2): inhibitor; biochemical pActivity 6.69
- SIK3 (SIK family kinase 3): inhibitor; biochemical pActivity 6.01
- SRC (SRC proto-oncogene, non-receptor tyrosine kinase): inhibitor; biochemical pActivity 7.22
- SYK (spleen associated tyrosine kinase): inhibitor; biochemical pActivity 5.73
- TEC (tec protein tyrosine kinase): inhibitor; biochemical pActivity 5.98
- TGFBR1 (transforming growth factor beta receptor 1): inhibitor; biochemical pActivity 6.42
- TGFBR2 (transforming growth factor beta receptor 2): inhibitor
- YES1 (YES proto-oncogene 1, Src family tyrosine kinase): inhibitor; biochemical pActivity 7.31

Compound: GW557777X
